Gene list: PMC10875024__F6
Species: Homo sapiens
Database: Harmonizome dataset PFOCR Pathway Figure Associations 2024
Description: CCN3 involvement in cell apoptosis and FGFR2 signaling pathways (Pathway Figure Optical Character Recognition, )
Study: PMC10875024
Link: https://pfocr.wikipathways.org/figures/PMC10875024__F6.html
Set type: pathway
Association: protein-pathway associations extracted from figures in published literature
Measurement: association by literature curation

Genes (12):
ZNF385A, FGFR2, PHF20, POU4F1, FRS3, PTPN1, TP53, TP63, POU4F2, CCN3, FRS2, BANP
